posterior pharynx
Homo sapiens, Harmonizome dataset TISSUES Text-mining Tissue Protein Expression Evidence Scores

Set type: tissue
Association: protein-tissue associations from automated text-mining of biomedical literature
Measurement: association by text-mining

Genes (12):
COPA MRPL49 ALDH1A2 IFT122 FOXM1 NOTCH1 CFTR ACTB ACTG1 SMUG1 FGF1 PLG
